# PMC2921989__F1

Organism: Homo sapiens
Source: Harmonizome dataset PFOCR Pathway Figure Associations 2023
Set type: pathway

Regulation of Energy Metabolism and the IGF-1/mTOR Pathways by the p53 Protein (Pathway Figure Optical Character Recognition, )

Genes (11):
IGFBP3, GLS2, TIGAR, CHMP4C, BAX, MTOR, LIF, IGF1, PTEN, MDM2, TSC2

Study: PMC2921989
Link: https://pfocr.wikipathways.org/figures/PMC2921989__F1.html
